# UFM1 activating enzyme activity

Organism: Drosophila melanogaster
Source: Gene Ontology annotations
Aspect: molecular function
Evidence codes: IBA biological aspect of ancestor; ISS sequence or structural similarity

Catalysis of the activation of the small ubiquitin-related modifier UFM1, through the formation of an ATP-dependent high-energy thiolester bond.

Genes annotated directly (1):
- Uba5 (Ubiquitin-like activating enzyme 5): enables, ISS; IBA

Identifier: GO:0071566
Parent terms: is a ubiquitin-like modifier activating enzyme activity
